GO term: urokinase plasminogen activator signaling pathway
Species: Homo sapiens
Database: Gene Ontology annotations
Description: The series of molecular signals initiated by urokinase plasminogen activator binding to its receptor on the surface of a target cell, and ending with the regulation of a downstream cellular process, e.g. transcription.
Identifier: GO:0038195
Synonyms: uPA signaling pathway
Parent terms: is a cell surface receptor signaling pathway
Aspect: biological process
Evidence codes: IDA direct assay; NAS non-traceable author statement

Genes annotated directly (3):
- PLAU (plasminogen activator, urokinase): involved in, NAS PMID:3920216
- SLURP1 (secreted LY6/PLAUR domain containing 1): involved in, IDA PMID:25168896
- PLAUR (plasminogen activator, urokinase receptor): involved in, NAS PMID:3920216

Complexes and other annotated entities (1):
- uPA-uPAR complex: involved in, NAS PMID:3920216
